Organism: Rattus norvegicus
Source: Alliance of Genome Resources disease annotations
Evidence codes: IEA electronic annotation

Associated genes (1):
- Fgfr1 (Fibroblast growth factor receptor 1): implicated via orthology, IEA based on FGFR1 (Hsa)

Disease: hypogonadotropic hypogonadism 2 with or without anosmia
A hypogonadotropic hypogonadism that has material basis in heterozygous mutation in the FGFR1 gene on chromosome 8p11, sometimes in association with mutation in other genes.
Identifier: DOID:0090083
Synonyms: HH2; KAL2; Kallmann syndrome 2
Parent terms: is a autosomal dominant disease; is a hypogonadotropic hypogonadism; is a Kallmann syndrome
